Organism: Schizosaccharomyces pombe
Source: PomBase single-locus phenotype annotations

Genes whose perturbation gives this phenotype (10):
- top2 (DNA topoisomerase II): top2-2A (amino_acid_mutation, Not assayed or wild type, Enzyme assay data) PMID:30635402
- atp2 (F1F0 ATP synthase subunit beta): atp2-R4-3 (amino_acid_mutation, Not assayed or wild type, Enzyme assay data) PMID:1831760
- clr3 (class 2 histone deacetylase Clr3): clr3-735 (amino_acid_mutation, Not assayed or wild type, reporter gene assay) PMID:17289569
- pma1: pma1-1 (amino_acid_mutation, Not assayed or wild type, Enzyme assay data) PMID:2832071; pma1-1 (amino_acid_mutation, Not assayed or wild type, Enzyme assay data) PMID:2891694; pma1-1 (amino_acid_mutation, Not assayed or wild type, Enzyme assay data) PMID:1396704; 4 more
- prp11 (ATP-dependent RNA helicase Prp11): prp11-deltaD (partial_amino_acid_deletion, Not assayed or wild type, Enzyme assay data) PMID:14713954; prp11-SAA (amino_acid_mutation, Not assayed or wild type, Enzyme assay data) PMID:14713954
- mdn1 (midasin): mdn1-B5 (amino_acid_mutation, Overexpression, Enzyme assay data) PMID:30318141
- psm3 (cohesin subunit Psm3): psm3-D1132E (amino_acid_mutation, Not assayed or wild type, Enzyme assay data) PMID:26583750; psm3-3B (amino_acid_mutation, Not assayed or wild type, Enzyme assay data) PMID:26687354
- pct1 (RNA 5'-triphosphatase): pct1-Ndelta50 (partial_amino_acid_deletion, Not assayed or wild type, Enzyme assay data) PMID:12788946
- psm1 (cohesin subunit Psm1): psm1-1B (amino_acid_mutation, Not assayed or wild type, Enzyme assay data) PMID:26687354; psm1-D1167E (amino_acid_mutation, Not assayed or wild type, Enzyme assay data) PMID:26583750
- pfh1 (DNA repair and recombination protein): pfh1-R20 (nucleotide_mutation, Not assayed or wild type, Enzyme assay data) PMID:15302919

Phenotype: decreased ATPase activity
A molecular function phenotype in which the observed rate of ATPase activity is decreased.
Identifier: FYPO:0001168
Synonyms: reduced ATPase activity
Parent terms: is a decreased catalytic activity; is a abnormal ATPase activity
